# Petechiae of skin

Organism: Homo sapiens
Source: DisGeNET, all sources
Class: Sign or Symptom

Score 0.1 to 0.3 (46):
- JAK2 (Janus kinase 2)
- APOE (apolipoprotein E)
- CALR (calreticulin)
- CLCN7 (Cl-/H+ antiporter 7)
- COL1A1 (collagen type I alpha 1 chain)
- COL5A1 (collagen type V alpha 1 chain)
- COL5A2 (collagen type V alpha 2 chain)
- ETV6 (ETS variant transcription factor 6)
- GATA1 (GATA binding protein 1)
- GBA1 (glucosylceramidase beta 1)
- GP1BA (glycoprotein Ib platelet subunit alpha)
- GP1BB (glycoprotein Ib platelet subunit beta)
- GP9 (glycoprotein IX platelet)
- HOXA11 (homeobox A11)
- ITGA2 (integrin subunit alpha 2)
- ITGA2B (integrin subunit alpha 2b)
- ITGB3 (integrin subunit beta 3)
- MPL (MPL proto-oncogene, thrombopoietin receptor)
- NPM1 (nucleophosmin 1)
- NUMA1 (nuclear mitotic apparatus protein 1)
- PEPD (peptidase D)
- PML (PML nuclear body scaffold)
- PRKAR1A (protein kinase cAMP-dependent type I regulatory subunit alpha)
- RAB27A (RAB27A, member RAS oncogene family)
- RARA (retinoic acid receptor alpha)
- STAT3 (signal transducer and activator of transcription 3)
- STAT5B (signal transducer and activator of transcription 5B)
- WAS (WASP actin nucleation promoting factor)
- WIPF1 (WAS/WASL interacting protein family member 1)
- ZBTB16 (zinc finger and BTB domain containing 16)
- GFI1B (growth factor independent 1B transcriptional repressor)
- FCGR2C (Fc gamma receptor IIc (gene/pseudogene))
- GNA14 (G protein subunit alpha 14)
- USP18 (ubiquitin specific peptidase 18)
- TREX1 (three prime repair exonuclease 1)
- ETHE1 (ETHE1 persulfide dioxygenase)
- TET2 (tet methylcytosine dioxygenase 2)
- SAMD9 (sterile alpha motif domain containing 9)
- BCOR (BCL6 corepressor)
- NABP1 (nucleic acid binding protein 1)
- TBL1XR1 (TBL1X/Y related 1)
- FIP1L1 (factor interacting with PAPOLA and CPSF1)
- FERMT3 (FERM domain containing kindlin 3)
- CD109 (CD109 molecule)
- IRF2BP2 (interferon regulatory factor 2 binding protein 2)
- OCLN (occludin)

Score below 0.1, mostly text-mined (8):
- F11 (coagulation factor XI)
- HLA-DRB1 (major histocompatibility complex, class II, DR beta 1)
- IL10 (interleukin 10)
- LYZ (lysozyme)
- TNF (tumor necrosis factor)
- KLK4 (kallikrein related peptidase 4)
- ADRM1 (ADRM1 26S proteasome ubiquitin receptor)
- RBM45 (RNA binding motif protein 45)

UMLS: C0241144
